GO term: negative regulation of tubulin deacetylation
Species: Mus musculus
Database: Gene Ontology annotations
Description: Any process that stops, prevents or reduces the frequency, rate or extent of tubulin deacetylation.
Identifier: GO:1904428
Synonyms: down regulation of tubulin deacetylation; down-regulation of tubulin deacetylation; downregulation of tubulin deacetylation
Parent terms: is a negative regulation of protein modification process; is a regulation of tubulin deacetylation
Regulates: negatively regulates tubulin deacetylation
Aspect: biological process
Evidence codes: IDA direct assay; IEA electronic annotation; ISO sequence orthology; ISS sequence or structural similarity

Genes annotated directly (5):
- Bex6 (brain expressed family member 6): involved in, ISO
- Bex4 (brain expressed X-linked 4): involved in, ISS; ISO
- Mapt (microtubule-associated protein tau): involved in, ISO
- Tppp (tubulin polymerization promoting protein): involved in, ISS; IEA; ISO
- Fry (FRY microtubule binding protein): involved in, IDA PMID:23886946
